Organism: Danio rerio
Source: Gene Ontology annotations
Aspect: biological process
Evidence codes: IBA biological aspect of ancestor; NAS non-traceable author statement

Genes annotated directly (4):
- ccnd1 (cyclin D1): involved in, IBA
- sass6 (SAS-6 centriolar assembly protein): involved in, NAS PMID:22020124
- ccne1 (cyclin E1): involved in, IBA
- stil (STIL centriolar assembly protein): involved in, NAS PMID:22020124

Complexes and other annotated entities (1):
- CPAP-STIL complex: involved in, NAS PMID:22020124

GO term: positive regulation of G1/S transition of mitotic cell cycle
Any signaling pathway that increases or activates a cell cycle cyclin-dependent protein kinase to modulate the switch from G1 phase to S phase of the mitotic cell cycle.
Identifier: GO:1900087
Synonyms: up regulation of G1/S transition of mitotic cell cycle; up-regulation of G1/S transition of mitotic cell cycle; upregulation of G1/S transition of mitotic cell cycle
Parent terms: is a positive regulation of mitotic cell cycle phase transition; is a positive regulation of cell cycle G1/S phase transition; is a regulation of G1/S transition of mitotic cell cycle
Regulates: positively regulates G1/S transition of mitotic cell cycle
